Relations of Homo sapiens SEMA4B in MSigDB transcription factor motif sets, through Pathway Commons

SEMA4B has its expression controlled by FOXO4; LEF1; RFX1; STAT1; STAT6; TBP; TCF3.